microRNA set: MIR24-2
Species: Homo sapiens
Database: miEAA, NPInter mature

microRNAs (31):
hsa-miR-224-5p, hsa-miR-493-5p, hsa-miR-424-5p, hsa-miR-3129-5p, hsa-miR-542-3p, hsa-miR-6866-3p, hsa-miR-378a-5p, hsa-miR-370-3p, hsa-miR-342-3p, hsa-miR-378e, hsa-miR-16-1-3p, hsa-miR-6893-3p, hsa-miR-758-3p, hsa-miR-129-2-3p, hsa-miR-378i, hsa-miR-34c-5p, hsa-miR-378f, hsa-miR-378d, hsa-miR-10b-3p, hsa-miR-10a-3p, hsa-miR-362-5p, hsa-miR-296-3p, hsa-miR-129-5p, hsa-miR-378c, hsa-miR-199b-5p,
hsa-miR-195-3p, hsa-miR-188-3p, hsa-miR-503-3p, hsa-miR-15b-5p, hsa-miR-497-3p, hsa-miR-199a-5p
